Organism: Drosophila melanogaster
Source: Alliance of Genome Resources disease annotations
Evidence codes: IEA electronic annotation

Associated genes (1):
- Trpm (Transient receptor potential cation channel, subfamily M): implicated via orthology, IEA based on TRPM6 (Hsa)

Disease: intestinal hypomagnesemia 1
A hypomagnesemia characterized by very low serum magnesium levels due to defects in intestinal absorption and kidney excretion and secondary hypocalcemia that has material basis in homozygous or compound heterozygous mutations in the TRPM6 gene on chromosome 9q21.
Identifier: DOID:0060883
Synonyms: HOMG1; HSH; hypomagnesemia caused by selective magnesium malabsorption; hypomagnesemia intestinal type 1; hypomagnesemia with secondary hypocalcemia; hypomagnesemic tetany
Parent terms: is a primary hypomagnesemia; is a Hypocalcemia
